GO term: renal sodium ion absorption
Species: Sus scrofa
Database: Gene Ontology annotations
Description: A renal system process in which sodium ions are taken up from the collecting ducts and proximal and distal loops of the nephron. In non-mammalian species, absorption may occur in related structures.
Identifier: GO:0070294
Synonyms: nephron sodium ion absorption; renal sodium ion reabsorption
Parent terms: is a renal sodium ion transport; is a renal absorption
Aspect: biological process
Evidence codes: IEA electronic annotation

Genes annotated directly: involved in, IEA (7):
- EDN1 (endothelin 1)
- EDNRA (endothelin receptor type A)
- EDNRB (endothelin receptor type B)
- KCNQ1 (potassium voltage-gated channel subfamily Q member 1)
- SLC12A3 (solute carrier family 12 member 3)
- WNK3 (WNK lysine deficient protein kinase 3)
- WNK4 (WNK lysine deficient protein kinase 4)
